# Hyperkalemic metabolic acidosis

Organism: Homo sapiens
Source: Human Phenotype Ontology gene annotations

Genes with this phenotype in their diseases (1):
- INVS (inversin): nephronophthisis 2 (OMIM:602088)

Identifier: HP:0005976
Parent terms: is a Metabolic acidosis
